Organism: Bos taurus
Source: Gene Ontology annotations
Aspect: biological process
Evidence codes: IBA biological aspect of ancestor; IEA electronic annotation; ISS sequence or structural similarity

Genes annotated directly (3):
- HVCN1 (hydrogen voltage gated channel 1): involved in, IEA
- CRIP1 (cysteine rich protein 1): involved in, ISS; IEA
- ZACN: involved in, IEA

Genes annotated directly: involved in, IBA (4):
SLC30A8, SLC30A3, SLC30A2, SLC30A4

Further genes annotated to more specific terms (12):
- GLRA1 (glycine receptor alpha 1)
- LOC101907769 (metallothionein-1A-like)
- LOC613358 (metallothionein 1E)
- MT1A (metallothionein-1A)
- MT2A (metallothionein 2A)
- MT3 (metallothionein 3)
- MTNR1A (melatonin receptor 1A)
- P2RX4 (purinergic receptor P2X 4)
- P55942
- P55943
- SLC30A1 (solute carrier family 30 member 1)
- SLC30A10 (solute carrier family 30 member 10)

GO term: response to zinc ion
Any process that results in a change in state or activity of a cell or an organism (in terms of movement, secretion, enzyme production, gene expression, etc.) as a result of a zinc ion stimulus.
Identifier: GO:0010043
Synonyms: response to zinc
Parent terms: is a response to metal ion
Child terms with annotated genes: cellular response to zinc ion (11); stress response to zinc ion (2)
